KMS21BM
Homo sapiens, Harmonizome dataset CCLE Cell Line Gene Mutation Profiles

cell line derived from haematopoietic_and_lymphoid_tissue (Cancer Cell Line Encyclopedia)

Set type: cell line
Association: gene-cell line associations by mutation of gene in cell line
Measurement: gene mutation by hybrid capture sequencing

Genes (104):
- AAK1 (AP2 associated kinase 1)
- ABL2 (ABL proto-oncogene 2, non-receptor tyrosine kinase)
- ADAM28 (ADAM metallopeptidase domain 28)
- ADCK1 (aarF domain containing kinase 1)
- ADGRG4 (adhesion G protein-coupled receptor G4)
- AKAP12 (A-kinase anchoring protein 12)
- ARHGAP29 (Rho GTPase activating protein 29)
- ASPH (aspartate beta-hydroxylase)
- AURKC (aurora kinase C)
- CACNB2 (calcium voltage-gated channel auxiliary subunit beta 2)
- CAMK1D (calcium/calmodulin dependent protein kinase ID)
- CEP43 (centrosomal protein 43)
- CHRNA5 (cholinergic receptor nicotinic alpha 5 subunit)
- CLTCL1 (clathrin heavy chain like 1)
- CNTN5 (contactin 5)
- COL1A1 (collagen type I alpha 1 chain)
- CREB3L2 (cAMP responsive element binding protein 3 like 2)
- CSMD3 (CUB and Sushi multiple domains 3)
- DDR2 (discoidin domain receptor tyrosine kinase 2)
- DIP2C (DIP2 acetate--CoA ligase C (putative))
- DPYD (dihydropyrimidine dehydrogenase)
- E2F1 (E2F transcription factor 1)
- EDNRB (endothelin receptor type B)
- EIF2AK4 (eukaryotic translation initiation factor 2 alpha kinase 4)
- EIF4A1 (eukaryotic translation initiation factor 4A1)
- EIF4G1 (eukaryotic translation initiation factor 4 gamma 1)
- EPHA6 (EPH receptor A6)
- ETV1 (ETS variant transcription factor 1)
- F8 (coagulation factor VIII)
- FADD (Fas associated via death domain)
- FBN1 (fibrillin 1)
- FLI1 (Fli-1 proto-oncogene, ETS transcription factor)
- FN1 (fibronectin 1)
- FRK (fyn related Src family tyrosine kinase)
- GCNT2 (glucosaminyl (N-acetyl) transferase 2 (I blood group))
- GRIA3 (glutamate ionotropic receptor AMPA type subunit 3)
- GUCY2C (guanylate cyclase 2C)
- HERC2 (HECT and RLD domain containing E3 ubiquitin protein ligase 2)
- HNF1A (HNF1 homeobox A)
- IL17RD (interleukin 17 receptor D)
- ILK (integrin linked kinase)
- ITPR2 (inositol 1,4,5-trisphosphate receptor type 2)
- KALRN (kalirin RhoGEF kinase)
- KAT6A (lysine acetyltransferase 6A)
- KLK7 (kallikrein related peptidase 7)
- KMT2C (lysine methyltransferase 2C)
- LAMA1 (laminin subunit alpha 1)
- LMNB1 (lamin B1)
- MALT1 (MALT1 paracaspase)
- MAML2 (mastermind like transcriptional coactivator 2)
- MAML3 (mastermind like transcriptional coactivator 3)
- MAP3K1 (mitogen-activated protein kinase kinase kinase 1)
- MAP3K14 (mitogen-activated protein kinase kinase kinase 14)
- MAP3K19 (mitogen-activated protein kinase kinase kinase 19)
- MAP3K4 (mitogen-activated protein kinase kinase kinase 4)
- MAST2 (microtubule associated serine/threonine kinase 2)
- MEF2A (myocyte enhancer factor 2A)
- MLF1 (myeloid leukemia factor 1)
- MYLK (myosin light chain kinase)
- MYO3B (myosin IIIB)
- NCAM1 (neural cell adhesion molecule 1)
- NF1 (neurofibromin 1)
- NFIA (nuclear factor I A)
- NR1H2 (nuclear receptor subfamily 1 group H member 2)
- NRAS (NRAS proto-oncogene, GTPase)
- NUP214 (nucleoporin 214)
- NYNRIN (NYN domain and retroviral integrase containing)
- OBSCN (obscurin, cytoskeletal calmodulin and titin-interacting RhoGEF)
- OLFM4 (olfactomedin 4)
- PAX3 (paired box 3)
- PDE4DIP (phosphodiesterase 4D interacting protein)
- PDGFRA (platelet derived growth factor receptor alpha)
- PEAK1 (pseudopodium enriched atypical kinase 1)
- PIK3C2A (phosphatidylinositol-4-phosphate 3-kinase catalytic subunit type 2 alpha)
- PIK3C2G (phosphatidylinositol-4-phosphate 3-kinase catalytic subunit type 2 gamma)
- PIM1 (Pim-1 proto-oncogene, serine/threonine kinase)
- PIP5KL1 (phosphatidylinositol-4-phosphate 5-kinase like 1)
- PKN3 (protein kinase N3)
- PRKCA (protein kinase C alpha)
- PRKDC (protein kinase, DNA-activated, catalytic subunit)
- PTPRU (protein tyrosine phosphatase receptor type U)
- ROBO2 (roundabout guidance receptor 2)
- SERPINB4 (serpin family B member 4)
- SLC22A15 (solute carrier family 22 member 15)
- SLK (STE20 like kinase)
- SSU72 (SSU72 homolog, RNA polymerase II CTD phosphatase)
- STAT5A (signal transducer and activator of transcription 5A)
- STK24 (serine/threonine kinase 24)
- STK4 (serine/threonine kinase 4)
- TACC3 (transforming acidic coiled-coil containing protein 3)
- TAOK2 (TAO kinase 2)
- TAOK3 (TAO kinase 3)
- TEC (tec protein tyrosine kinase)
- TFEB (transcription factor EB)
- TIAM1 (TIAM Rac1 associated GEF 1)
- TMPO (thymopoietin)
- TNN (tenascin N)
- TP63 (tumor protein p63)
- TPO (thyroid peroxidase)
- TRIM33 (tripartite motif containing 33)
- TSC2 (TSC complex subunit 2)
- TTN (titin)
- UHMK1 (U2AF homology motif kinase 1)
- VEGFC (vascular endothelial growth factor C)
